# BIOCARTA_S1P_PATHWAY

Organism: Homo sapiens
Source: MSigDB C2, Enrichment Map gene sets

Genes (6):
- HMGCS1 (3-hydroxy-3-methylglutaryl-CoA synthase 1)
- LDLR (low density lipoprotein receptor)
- LIMA1 (LIM domain and actin binding 1)
- MBTPS1 (membrane bound transcription factor peptidase, site 1)
- MBTPS2 (membrane bound transcription factor peptidase, site 2)
- SREBF2 (sterol regulatory element binding transcription factor 2)
